Leukocyte, Choroid
Homo sapiens, CellMarker 2.0

Cell Ontology: CL:0000738
Papers: Single-cell transcriptomics of the human retinal pigment epithelium and choroid in health and macular degeneration. Proceedings of the National Academy of Sciences of the United States of America 2019 (PMID 31712411)
Tissue: Choroid
Condition: normal

Marker genes (1):
- PTPRC (protein tyrosine phosphatase receptor type C): experiment (PMID 31712411)
